Organism: Mus musculus
Source: CellMarker 2.0
Tissue: Pancreas
Condition: Pancreatic cancer

Marker genes (1):
- CK8: experiment (PMID 35348629)

Cell type: Cancer cell, Pancreas, Pancreatic cancer
Cell Ontology: CL:0001064
Papers: Identification of Functional Heterogeneity of Carcinoma-Associated Fibroblasts with Distinct IL-6 Mediated Therapy Resistance in Pancreatic Cancer. Cancer discovery 2022 (PMID 35348629)
